Set: hsa-miR-371-5p
Species: Homo sapiens
Database: Harmonizome dataset TargetScan Predicted Nonconserved microRNA Targets
Link: http://www.targetscan.org/cgi-bin/targetscan/vert_70/targetscan.cgi?mirg=hsa-miR-371-5p
Set type: microRNA
Association: target gene-microRNA associations predicted using nonconserved miRNA seed sequences
Measurement: association by computational motif search

Genes (811):
MS4A12, NGRN, SPANXA1, SPANXA2, ENOPH1, LENEP, FGFR1OP2, ILDR2, RSF1, PCDHB7, SANBR, PPIG, SPANXB1, ZNF16, GCFC2, MED29, BCCIP, METTL17, FGD4, CST9L, SYCP2L, COPS4, ANGEL2, KANSL2, PCDH7,
ZNF558, DCLK3, TLK1, GLRA3, GMFB, SPANXN5, ZNF611, SPANXD, PTGER3, STK4, NME5, NEK3, HYLS1, MUC21, PCMTD1, CLEC6A, ATMIN, NUDT11, LEKR1, SPANXC, CLPTM1L, PSMD12, EVI2B, POLR1F, DHRS11,
HMGB2, PCDHB12, TAFA2, COL14A1, SLC25A33, STAG3L1, ILDR1, ANO6, TGFB2, SLC28A1, SEC23A, CHM, SHE, BAG3, BAG5, NIN, SCN9A, NUP62CL, SRSF2, GYPA, BTLA, HS3ST5, COL16A1, ADH6, ZDHHC21,
CCDC25, PSMC6, WBP11, RAB3IP, UBE2O, ASPH, NIBAN1, CHRNB1, BECN1, EPHB1, TFPI, KLF17, ZNF672, KCNG3, PARG, NRP2, C6, PLCB1, MGARP, BEND2, HYCC2, PRR13, PSMG3, AKR7L, FOXD2,
STAM2, KCNJ15, VPS35, RFK, ZNF577, ATP8B4, CEP83, GJD4, SLC2A11, HDX, HACE1, NT5C3B, CARD6, SNX25, SLC4A8, GPR12, STAG3L2, ARRDC5, ZNF714, METTL4, SWSAP1, AFAP1L1, TCEANC, FBXO38, STAG3L3,
ZBTB34, TAP2, SDHD, TAF11, RINL, PCDHA9, PDK3, DIRAS3, SEC24A, PAGE4, RNF170, HNRNPLL, PSMD13, HNMT, TRPM1, LYRM4, CS, TRIM36, EEIG2, DGKB, SEMA3D, GCSAML, DROSHA, MYO15A, PRH2,
PABIR3, SELE, CCDC126, CCDC90B, NUF2, CCDC121, GSR, TMEM185B, CPPED1, WBP2NL, ELOVL7, ZNF768, FKTN, GCNA, CABLES2, SLC25A45, DIDO1, PCSK6, TRRAP, CD40, CMYA5, ZNF425, NFATC2IP, CASP8, NT5DC1,
RPAP3, TSPAN31, NR4A2, KNOP1, ANGPT1, CDC73, RALA, LRRC42, KCTD9, CCL28, SAR1B, WDR73, GEMIN5, HTR2A, TLR4, DZIP3, RBPMS, IKZF1, RIOK2, POT1, CKS1B, RAB18, BUD23, TTC14, BKGD,
PTGR1, CA1, SART1, CSRNP2, APOBEC3D, ZMYM5, SEL1L, COMMD9, TRIM59, PPP4R3A, MNAT1, PPHLN1, UBXN2B, EPM2AIP1, BTBD1, UNKL, ZNF517, SLC35F5, TMEM14A, KDM3B, HMGXB4, UBN1, ZSCAN5A, TANGO2, MXRA7,
SLC25A18, RAX, CKS2, DDX42, MRPS18B, NFAT5, MTHFD2, PRSS8, GLRX2, RHPN2, MARF1, ADGRF4, SSPN, NLRP12, FAM86C1P, KIF11, LYRM2, ZNF641, RFC2, C16orf46, CER1, SYN2, PSD4, SMARCC1, PKN2,
ADAMTS9, AGBL4, ZNF644, PTBP1, THUMPD2, PTPRQ, PHAX, CCR2, GHITM, ABTB3, ERBB3, NEXMIF, ZNF320, BHMT, EIF2AK4, DNAH6, BPNT1, INTS3, FAM76B, LANCL2, IFT70A, RASSF6, CMTM4, RNF182, GPR132,
ITSN1, SEC14L5, PDE3A, COMMD7, FAM86B1, IBA57, EGR2, ZNF346, CCDC85A, AMZ1, ZNF706, LEPROT, FGA, SLC16A12, CPA1, RPL37, CYP2E1, FABP2, HTR1E, ZNF449, ZNF770, SOCS5, ARL2BP, FMO2, BAZ1A,
RBM3, PGAP1, SLC30A7, CPT2, ACP7, LMLN, ICE2, PTCHD4, MAP3K5, DMTF1, HYCC1, UEVLD, SEPTIN6, RB1CC1, CXCL1, BTN3A1, NEUROD4, PLEKHG7, ERP44, TOMM70, AGL, VPS26A, TCHH, AWAT2, BORCS8,
L2HGDH, GPC6, SERAC1, TAFA1, ZNF786, CACHD1, BNIP3L, TBCEL, PLD1, RIMS1, BRWD1, LYN, PLA2G4E, ZNF621, SPTBN1, HSPA13, MAT2B, MOSPD2, GRWD1, PDGFD, HLA-E, GAB3, IGF2R, AP5B1, NKAIN2,
SPANXN2, TKTL1, CDC40, CDCA8, BUB3, TBC1D23, FAM219B, C12orf43, SUZ12, SIAH3, IQCC, FNBP1L, GCAT, ZSWIM7, ZC3H6, APTX, CR2, CTCFL, RND3, SYNE1, EFCAB5, OCLN, INTS6L, TRPA1, F11,
ZNF682, CCSER1, TRIM56, VCL, MPL, RBM5, FHAD1, CXCL2, RAB34, CNOT11, EPPIN, TMTC4, GMEB2, ETS2, RNF146, ALDOB, ELF3, USP32, ZNF503, ZBTB6, ELOC, PYCR3, DCAF16, PRXL2A, BRI3,
PDX1, CFAP74, MLPH, FCRLA, TRIM14, SLFN12, AP4S1, OSTF1, MTBP, ADGRG7, HTRA1, OR2H2, RABIF, TUBGCP4, ENPP4, QPRT, ZNF12, MIER1, ACSS3, JPT2, CUBN, CFH, LPAR1, OR2C3, INIP,
CCDC186, GPC2, CSDE1, PPIA, RPP38-DT, SIRPB2, ATP6V1C1, PCM1, BLZF1, FMO3, CARHSP1, IFT74, SF3B5, TKTL2, ZNF426, MKRN2OS, ZNF749, LYPD1, ALDH4A1, ACSL4, BCL2L11, MRPS16, SEPTIN8, MED21, VMA21,
PTH2R, PDE12, HBQ1, RHOU, ZFYVE26, ZNF776, SEC22A, RBPMS2, EFNB2, CD22, USP33, ZKSCAN8, PRR11, YARS2, BOLL, PIPOX, DEFB129, SCN7A, TCEA3, ST18, MIGA1, FAM161B, TRIB2, KCNK6, ZNF860,
METTL6, ZNF564, MRGPRX2, XTBD1, SLC16A1, GTF2H3, ZNF667, FYB1, AFG2A, ARHGEF6, HAL, LAX1, SEMA3A, LRRC8E, SUGP2, WAPL, ATF7IP2, SLC16A10, FEM1A, MICB, SHTN1, ACAD11, QPCTL, ZNF485, DCBLD2,
ITGB3, SPCS3, TOE1, TMEM38B, ATP11C, MICALL1, BCLAF3, ZNF737, MRS2, NIPAL2, MYSM1, TRPM6, C9orf78, SLC35F2, SOX21, SLC25A2, B3GNT3, TWNK, DDX60, GBA1, GPR179, DENND2C, DNAJB7, RNF10, PODNL1,
GABRA3, TRIM37, MFSD11, CD68, FAM114A2, ACE2, QNG1, DNAJA2, MFSD8, RPP25L, HTR1F, HBS1L, ITPK1, TMEM50B, SRSF10, KCP, DSEL, RBBP9, CYP4V2, GMEB1, MSL3, IFIT3, PIK3R5, HOPX, RGS4,
PUM2, DBT, GORAB, CDH6, SLC35E2B, SYNPO2, STAU2, MAFF, SLC35E2A, HABP2, ATG2B, FSIP1, AFDN, TECRL, C3orf38, GGACT, FAM110C, OCIAD1, SOAT1, TMEM128, IL27RA, COX18, BMS1, SHISA9, MRPS18C,
RNF40, TMCO1, GIMAP6, SLC39A8, C11orf87, ACBD7, EML4, GPRIN1, PGGT1B, NDUFB5, ZNF674, COL9A1, KIAA1217, ZBP1, RAP1GAP, TBC1D22B, TPBG, DDO, EMC8, PPP4C, FLOT1, CLXN, LPL, SPMIP8, TRMT9B,
SRSF6, SLC19A2, HRH4, THOC3, ZSCAN25, SFMBT2, ALG13, HYOU1, DNAAF6, FOXN2, XPNPEP3, XPC, KRTAP9-8, GOSR1, PDE4D, KRTAP9-2, NIM1K, EFCAB13, DENND4C, SEC14L4, CRNKL1, ZNF491, MPEG1, PLP1, MAPK1IP1L,
ANKRD49, SMIM11, CD46, CNTNAP3B, CCNJL, FTO, TEX14, JRKL, POGK, ALS2, LARS1, GOLGA7, FBXL3, SOX9, GRAMD2B, CDH23, C21orf91, TFPI2, MAP2K6, PSMF1, UFM1, CRLS1, NOM1, POLD3, NFATC3,
ITGA7, HOXC4, UTP23, MSMO1, IRF5, GKN2, KIF14, FLVCR1, RAPGEF6, RORA, PCDH18, TRIM41, TMEM74, DFFB, MGMT, SERPINB8, CMBL, HES1, PHF2, ARFGEF2, COX7A2L, LRRC19, TMEM87B, NAT14, TNFRSF10D,
GCN1, FGF14, ZNF766, TTC21B, DOCK8, MED18, MTRFR, PRKG2, ALDH18A1, NCBP2, SLFNL1, CTNNA1, PHAF1, CDC20B, TUBB, TMED5, CETN1, CES2, ZNF549, ZNF845, RBBP5, C22orf39, EDN2, ZBTB41, RPS20,
MPHOSPH9, PAX9, APBB2, XG, PTCHD1, KIF3A, CYP20A1, SFT2D3, ASB1, DUSP7, ATP6V0A4, TSEN34, MCM8, CYP19A1, FRS2, ZC3H13, SWAP70, PARD3, FGFBP1, SLC35A2, WDFY1, RAD54B, YTHDF1, FLCN, CDX1,
TC2N, TM4SF18, ZNF816, DRC2, SS18, NOL4, UQCC3, GBP6, CAMK1D, BBS7, NARS1, IFIT2, LMAN1, SLC25A15, ANKRD22, DMGDH, TIAL1, GSPT2, TTC39C, AKR1D1, SMIM9, ZC3H4, DHRSX, SETD6, ANKRD50,
ZNF761, STEAP3, PRELID2, CTSS, SF3A3, RSPH3, MYOZ3, ADAT2, SIRAL2, WDR17, MGAT4A, CADPS2, MKNK1, HOOK2, DYNLT5, TRIM9, FDFT1, KIF16B, ALG1, CHKB, ZDHHC23, CLEC4G, DKC1, EXOC1, ANKRD42,
RUNX1, MIP, GID4, CDK13, AAMP, ZNF347, WDR5B, HAUS5, SSTR2, REEP5, ZNF805, TM4SF20, ZFY, MAGEA2, TRIM13, TCF7, MYOG, MED1, ABT1, CEBPB, GATA6, MAGEA2B, DDX3Y, ATP6V0A2, ALDH1A3,
MBOAT2, ACBD3, MRPL43, ZNHIT6, MET, ZNF385B, CEP70, ARMCX5, MAGEA12, DKK2, SCARA5
